Organism: Mus musculus
Source: CellMarker 2.0
Tissue: Bone marrow
Condition: normal

Marker genes (58):
- Trem2 (triggering receptor expressed on myeloid cells 2): experiment (PMID 33637528)
- Clec10a (C-type lectin domain family 10, member A): experiment (PMID 34489438)
- Gda (guanine deaminase): experiment (PMID 30764877)
- Itgam (integrin alpha M): experiment (PMID 31637999)
- Cd24a (CD24a antigen): experiment (PMID 31849962)
- Hp (haptoglobin): experiment (PMID 30764877)
- Sytl1 (synaptotagmin-like 1): experiment (PMID 33637528)
- Fcgr2b (Fc receptor, IgG, low affinity IIb): reported as CD32; experiment (PMID 9103234)
- Mrc1 (mannose receptor, C type 1): reported as CD206; experiment (PMID 24169290, 24470386, 34489438); review (PMID 33264626)
- Anpep (alanyl aminopeptidase, membrane): experiment (PMID 9103234)
- CD301: experiment (PMID 34489438)
- Tek (TEK receptor tyrosine kinase): reported as Tie2; experiment (PMID 35373291)
- Fcgr3 (Fc receptor, IgG, low affinity III): reported as CD16; experiment (PMID 24169290, 9103234)
- Fcgr1 (Fc receptor, IgG, high affinity I): reported as CD64; experiment (PMID 24470386, 33264626)
- GR1: experiment (PMID 31637999)
- CD192: experiment (PMID 33264626)
- F10 (coagulation factor X): experiment (PMID 30764877)
- Lyz2 (lysozyme 2): experiment (PMID 33637528)
- S100a4 (S100 calcium binding protein A4): experiment (PMID 33637528)
- Cd163 (CD163 antigen): experiment (PMID 24470386)
- Ptprc (protein tyrosine phosphatase receptor type C): experiment (PMID 31998844)
- Sell (selectin, lymphocyte): experiment (PMID 30764877)
- H2 (histocompatibility-2, MHC): review (PMID 33264626)
- Cd38 (CD38 antigen): review (PMID 33264626)
- C1qa (complement component 1, q subcomponent, alpha polypeptide): experiment (PMID 33637528)
- Nos2 (nitric oxide synthase 2, inducible): reported as iNOS; experiment (PMID 34475225)
- Prg4 (proteoglycan 4 (megakaryocyte stimulating factor, articular superficial zone protein)): experiment (PMID 33637528)
- Mki67 (antigen identified by monoclonal antibody Ki 67): experiment (PMID 30764877)
- CtsThbs1: experiment (PMID 33637528)
- Crip1 (cysteine-rich protein 1): experiment (PMID 33637528)
- Cd74 (CD74 antigen (invariant polypeptide of major histocompatibility complex, class II antigen-associated)): experiment (PMID 33264626)
- Cd68 (CD68 antigen): experiment (PMID 33637528)
- Cfp (complement factor properdin): experiment (PMID 33637528)
- Emilin2 (elastin microfibril interfacer 2): experiment (PMID 30764877)
- Kdr (kinase insert domain protein receptor): experiment (PMID 35373291)
- Fcer1g (Fc receptor, IgE, high affinity I, gamma polypeptide): reported as CD23; experiment (PMID 24169290)
- S100a6 (S100 calcium binding protein A6 (calcyclin)): experiment (PMID 33637528)
- F5 (coagulation factor V): experiment (PMID 30764877)
- Ly86 (lymphocyte antigen 86): experiment (PMID 33637528)
- BM8: experiment (PMID 9103234)
- α-SMA: experiment (PMID 34003795)
- H2-Aa (histocompatibility 2, class II antigen A, alpha): experiment (PMID 33264626)
- C3 (complement component 3): experiment (PMID 30764877)
- Ccr2 (C-C motif chemokine receptor 2): experiment (PMID 33264626)
- Tmem119 (transmembrane protein 119): review (PMID 33264626)
- Pf4 (platelet factor 4): experiment (PMID 33637528)
- C1qb (complement component 1, q subcomponent, beta polypeptide): experiment (PMID 33637528); single-cell sequencing (PMID 29915358)
- Plet1 (placenta expressed transcript 1): experiment (PMID 32268097)
- MHC class II: experiment (PMID 11694622, 27788572)
- Mertk (MER proto-oncogene tyrosine kinase): experiment (PMID 31849962)
- Lyz1 (lysozyme 1): experiment (PMID 34795279, 35373291)
- Csf1r (colony stimulating factor 1 receptor): experiment (PMID 35373291)
- Ctss (cathepsin S): experiment (PMID 33637528)
- Adgre1 (adhesion G protein-coupled receptor E1): experiment (PMID 35373291)
- H2-Ab1 (histocompatibility 2, class II antigen A, beta 1): experiment (PMID 33264626)
- Saa3 (serum amyloid A 3): experiment (PMID 33637528)
- Cxcl13 (C-X-C motif chemokine ligand 13): experiment (PMID 33637528)
- Pdcd1lg2 (programmed cell death 1 ligand 2): reported as PD-L2; experiment (PMID 20625006)

Cell type: Macrophage, Bone marrow
Cell Ontology: CL:0000235
Papers: Quantitative analysis of total macrophage content in adult mouse tissues. Immunochemical studies with monoclonal antibody F4/80. The Journal of experimental medicine 1985 (PMID 3973536) | Expression of the macrophage-specific antigen F4/80 during differentiation of mouse bone marrow cells in culture. The Journal of experimental medicine 1981 (PMID 7276827) | Characterization of clonally derived, spontaneously transformed bone marrow macrophage cell lines from lipopolysaccharide hyporesponsive LPS(d) and normal LPS(n) mice. Journal of leukocyte biology 1997 (PMID 9103234) | A peptide derived from bovine beta-casein modulates functional properties of bone marrow-derived macrophages from germfree and human flora-associated mice. The Journal of nutrition 2001 (PMID 11694622) | Two histone deacetylase inhibitors, trichostatin A and sodium butyrate, suppress differentiation into osteoclasts but not into macrophages. Blood 2003 (PMID 12511413) | Novel anti-inflammatory mechanisms of N-Acetyl-Ser-Asp-Lys-Pro in hypertension-induced target organ damage. American journal of physiology. Heart and circulatory physiology 2008 (PMID 18178715) | Alternatively activated macrophages inhibit T-cell proliferation by Stat6-dependent expression of PD-L2. Blood 2010 (PMID 20625006) | Involvement of bone marrow-derived vascular progenitor cells in neovascularization during formation of the corpus luteum in mice. Biology of reproduction 2012 (PMID 22674393)
